odontogenesis (GO:0042476)
Danio rerio, FishEnrichr library GO Biological Process 2018

Set type: genes annotated to a Gene Ontology biological process

Genes (16):
acvr1l, atp2b1a, cdh2, cyp26b1, eda, ext2, gli1, gli2a, pitx2, prkci, shha, slc35b2, smoc2, ssuh2rs1, vps4b, wnt10a
